tRNA threonylcarbamoyladenosine dehydratase activity
Escherichia coli K-12, Gene Ontology annotations

Catalysis of the ATP-dependent dehydration of t6A to form cyclic t6A.

Identifier: GO:0061503
Parent terms: is a hydro-lyase activity; is a catalytic activity, acting on a tRNA
Aspect: molecular function
Evidence codes: IBA biological aspect of ancestor; IDA direct assay

Genes annotated directly (1):
- tcdA (tRNA threonylcarbamoyladenosine dehydratase): enables, IDA PMID:23242255; IBA
